Organism: Homo sapiens
Source: Harmonizome dataset TISSUES Curated Tissue Protein Expression Evidence Scores
Set type: tissue
Association: protein-tissue associations by integrating evidence from manual literature curation
Measurement: association by literature curation

Genes (23):
AMOTL2, APH1A, APH1B, BLTP2, CD14, CDK13, CENPU, FAM234A, KCNMA1, KIF13A, MAP4K4, NOS2, PHF20, RIN1, SDF2, SGK1, SPRED1, SPRED2, TMED1, TNC, TTC41P, UBAC1, VTI1B

Gene set: glioblastoma cell
Glioblastoma is a general term for malignant forms of astrocytoma. (BRENDA Tissue and Enzyme Source Ontology, BTO_0000527)
